# MP_ABNORMAL_EYE_ANTERIOR_CHAMBER_DEPTH

Organism: Mus musculus
Source: MSigDB 2026.2.Mm, Mammalian Phenotype Ontology

anomaly in the distance between the iris and the cornea at the center plane (maximum distance) of the eye anterior chamber compared to controls

Members (78):
- 2310061I04Rik (RIKEN cDNA 2310061I04 gene)
- Abhd15 (abhydrolase domain containing 15)
- Adamts10 (ADAM metallopeptidase with thrombospondin type 1 motif 10)
- Adgrg7 (adhesion G protein-coupled receptor G7)
- Ambra1 (autophagy/beclin 1 regulator 1)
- Arhgap24 (Rho GTPase activating protein 24)
- Ascc1 (activating signal cointegrator 1 complex subunit 1)
- Bcar3 (breast cancer anti-estrogen resistance 3)
- Bmp4 (bone morphogenetic protein 4)
- C1qtnf5 (C1q and tumor necrosis factor related protein 5)
- Cbarp (calcium channel, voltage-dependent, beta subunit associated regulatory protein)
- Clic5 (chloride intracellular channel 5)
- Col8a1 (collagen, type VIII, alpha 1)
- Cryzl1 (crystallin zeta like 1)
- Csf2rb (colony stimulating factor 2 receptor, beta, low-affinity (granulocyte-macrophage))
- Cstb (cystatin B)
- Ctsh (cathepsin H)
- Dact2 (dishevelled-binding antagonist of beta-catenin 2)
- Dhx40 (DEAH-box helicase 40)
- Ecrg4 (ECRG4 augurin precursor)
- Egr1 (early growth response 1)
- Elp4 (elongator acetyltransferase complex subunit 4)
- Erc1 (ELKS/RAB6-interacting/CAST family member 1)
- Evi5l (ecotropic viral integration site 5 like)
- Fgf9 (fibroblast growth factor 9)
- Fzd8 (frizzled class receptor 8)
- Gpr101 (G protein-coupled receptor 101)
- Gpr108 (G protein-coupled receptor 108)
- Hibadh (3-hydroxyisobutyrate dehydrogenase)
- Il18rap (interleukin 18 receptor accessory protein)
- Kdm5c (lysine demethylase 5C)
- Limk2 (LIM domain kinase 2)
- Lmx1b (LIM homeobox transcription factor 1 beta)
- Mccc1 (methylcrotonoyl-Coenzyme A carboxylase 1 (alpha))
- Ms4a2 (membrane-spanning 4-domains, subfamily A, member 2)
- Mtg2 (mitochondrial ribosome associated GTPase 2)
- Myo1a (myosin IA)
- Nlrp2 (NLR family, pyrin domain containing 2)
- Nos2 (nitric oxide synthase 2, inducible)
- Nr1d1 (nuclear receptor subfamily 1, group D, member 1)
- Osgep (O-sialoglycoprotein endopeptidase)
- Pde4dip (phosphodiesterase 4D interacting protein (myomegalin))
- Phf8 (PHD finger protein 8)
- Pigq (phosphatidylinositol glycan anchor biosynthesis, class Q)
- Pik3ap1 (phosphoinositide-3-kinase adaptor protein 1)
- Plekhg3 (pleckstrin homology and RhoGEF domain containing G3)
- Pnldc1 (poly(A)-specific ribonuclease (PARN)-like domain containing 1)
- Podn (podocan)
- Prdm14 (PR domain containing 14)
- Pxdn (peroxidasin)
- Rad9a (RAD9 checkpoint clamp component A)
- Rasal3 (RAS protein activator like 3)
- Rd3 (retinal degeneration 3)
- Rnft2 (ring finger protein, transmembrane 2)
- Rock2 (Rho-associated coiled-coil containing protein kinase 2)
- Rpl7l1 (ribosomal protein L7-like 1)
- Rps6kc1 (ribosomal protein S6 kinase C1)
- Rspo1 (R-spondin 1)
- Rundc3b (RUN domain containing 3B)
- Sbk1 (SH3-binding kinase 1)
- Sh3pxd2b (SH3 and PX domains 2B)
- Shmt2 (serine hydroxymethyltransferase 2 (mitochondrial))
- Slc37a1 (solute carrier family 37 (glycerol-3-phosphate transporter), member 1)
- Stat1 (signal transducer and activator of transcription 1)
- Syngr3 (synaptogyrin 3)
- Tdrd7 (tudor domain containing 7)
- Tead1 (TEA domain family member 1)
- Tm4sf19 (transmembrane 4 L six family member 19)
- Trpm6 (transient receptor potential cation channel, subfamily M, member 6)
- Ube3b (ubiquitin protein ligase E3B)
- Vars2 (valyl-tRNA synthetase 2, mitochondrial)
- Vps9d1 (VPS9 domain containing 1)
- Wbp1l (WW domain binding protein 1 like)
- Wdr45 (WD repeat domain 45)
- Zc3h12d (zinc finger CCCH type containing 12D)
- Zfp212 (Zinc finger protein 212)
- Zfp469 (zinc finger protein 469)
- Zfp930 (zinc finger protein 930)

Exact source: MP:0011960
